glycosylceramidase activity
Bos taurus, Gene Ontology annotations

Catalysis of the reaction: glycosyl-N-acylsphingosine + H2O = a sugar + N-acylsphingosine.

Identifier: GO:0017042
Parent terms: is a hydrolase activity, hydrolyzing O-glycosyl compounds
Child terms with annotated genes: galactosylceramidase activity (5); glucosylceramidase activity (4)
Aspect: molecular function
Evidence codes: IBA biological aspect of ancestor

Genes annotated directly (1):
- GBA3 (glucosylceramidase beta 3): enables, IBA

Further genes annotated to more specific terms (4):
- GALC (galactosylceramidase)
- GBA2 (glucosylceramidase beta 2)
- LCTL (lactase like)
- GBA1 (glucosylceramidase beta 1)
